# congenital stationary night blindness autosomal dominant 1

Organism: Xenopus laevis
Source: Alliance of Genome Resources disease annotations
Evidence codes: IEA electronic annotation

A congenital stationary night blindness characterized by autosomal dominant inheritance that has material basis in mutations in the RHO gene on chromosome 3q22.1.

Associated genes (2):
- rho.L (rhodopsin L homeolog): implicated via orthology, IEA based on RHO (Hsa)
- rho.S (rhodopsin S homeolog): implicated via orthology, IEA based on RHO (Hsa)

Identifier: DOID:0110862
Synonyms: CSNBAD1; rhodopsin-related congenital stationary night blindness
Parent terms: is a congenital stationary night blindness; is a autosomal dominant disease
